Organism: Escherichia coli K-12
Source: Gene Ontology annotations
Aspect: molecular function
Evidence codes: IBA biological aspect of ancestor; IDA direct assay; IEA electronic annotation

Genes annotated directly (6):
- caiE (putative transferase CaiE): enables, IBA
- entH (proofreading thioesterase in enterobactin biosynthesis): enables, IDA PMID:19193103; IEA
- menI: enables, IDA PMID:23564174; IEA
- paaI (phenylacetyl-CoA thioesterase): enables, IDA PMID:16464851; IBA; IEA
- paaY (2-hydroxycyclohepta-1,4,6-triene-1-carboxyl-CoA thioesterase): enables, IDA PMID:22398448; IBA
- yigI: enables, IDA PMID:35876515; IEA

Further genes annotated to more specific terms (6):
- ybgC (esterase/thioesterase)
- tesB
- tesA
- yciA
- fadM
- scpC (propionyl-CoA:succinate CoA transferase)

GO term: acyl-CoA hydrolase activity
Catalysis of the reaction: an acyl-CoA + H2O = a carboxylate + CoA + H+.
Identifier: GO:0016289
Parent terms: is a thiolester hydrolase activity; is a deacylase activity
Child terms with annotated genes: acetyl-CoA hydrolase activity (1); fatty acyl-CoA hydrolase activity (6); 1,4-dihydroxy-2-naphthoyl-CoA thioesterase activity (2)
